Organism: Drosophila melanogaster
Source: Alliance of Genome Resources curated wild-type expression

Genes expressed here (1):
- fru (fruitless): (adult stage, in situ reporter) PMID:24183665

Structure: ventral tp motor neuron
Motor neuron that arborizes in the wing neuropil and innervates tergopleural muscle 2, ipsilaterally (Trimarchi and Schneiderman, 1994). It has a small, roughly spherical soma, located mediolaterally, ventral to the level of the posterior dorsal mesothoracic nerve root (Trimarchi and Schneiderman, 1994). Its axon exits the ventral nerve cord in the anterior dorsal mesothoracic nerve (Trimarchi and Schneiderman, 1994). Within the ventral nerve cord, it extends medially, arborizing in the dorsal medial mesothoracic neuromere and wing neuropil, with some neurites crossing the midline and some reaching the posterior prothoracic neuromere (Trimarchi and Schneiderman, 1994; Ehrhardt et al., 2023). A posteriorly-directed branch innervates the ipsilateral dorsal metathoracic (haltere) nerve root (Trimarchi and Schneiderman, 1994). In the male, it plays a role in many aspects of courtship song generation (O'Sullivan et al., 2018; Ehrhardt et al., 2023).
Identifier: FBbt:00004072
Synonyms: tergopleural 2 motor neuron; tp2 MN; tp2_MN; vtpmn
Parent terms: is a mesothoracic neuron; is a indirect flight muscle motor neuron; is a flight control muscle motor neuron
